# regulation of protein localization

Organism: Danio rerio
Source: Gene Ontology annotations
Aspect: biological process
Evidence codes: IBA biological aspect of ancestor; IEA electronic annotation; IMP mutant phenotype; ISS sequence or structural similarity

Any process that modulates the frequency, rate or extent of any process in which a protein is transported to, or maintained in, a specific location.

Genes annotated directly (5):
- pxna (paxillin a): acts upstream of or within, IMP PMID:26954676
- bora (bora aurora kinase A activator): involved in, ISS
- dzip1l (DAZ interacting zinc finger protein 1 like): involved in, ISS
- cep120 (centrosomal protein 120): involved in, IEA
- rack1 (receptor for activated C kinase 1): acts upstream of or within, IMP PMID:21262816 | involved in, IMP PMID:21262816

Genes annotated directly: involved in, IBA (4):
- vip (vasoactive intestinal peptide)
- vipb (vasoactive intestinal peptide b)
- camk1a (calcium/calmodulin dependent protein kinase Ia)
- tmem231 (transmembrane protein 231)

Further genes annotated to more specific terms (71):
edem1 chga ier3ip1 mief1 cdk9 rhbdf1a mesd rhbdf1b camk2b2 drc4 gpr137ba vps35 gripap1 aldh7a1 gpc3 zdhhc7 vcp si:dkey-211g8.9 syt7b nkd1 camk2d2 rfx6 abhd17ab neto2a cdh2
gcga amotl2a tmem181 snx12 neto1l jupa aacs mepcea mtnr1ba rab11fip3 si:ch211-132f19.7 gck stac3 rfx3 camk2g1 uqcc2 msna zgc:162193 lyplal1 pofut4 si:dkey-206f10.1 msnb ilrun cep131 meak7
oaz1b larp7 cnsta mcu tmem35a mtnr1bb oaz1a ripor2 syt7a gcgb pofut3 gpc5c edem2 camk2d1 neto2b vrk1 numa1 stac abhd17c camk2b1 entr1

Identifier: GO:0032880
Synonyms: regulation of cellular protein localisation; regulation of cellular protein localization; regulation of protein localisation
Parent terms: is a regulation of localization
Regulates: regulates intracellular protein localization
Child terms with annotated genes: regulation of establishment of protein localization (35); regulation of protein localization to lysosome (2); regulation of protein localization to cell-cell junction (1); regulation of protein localization to nucleus (4); regulation of protein localization to spindle pole body (1); regulation of protein localization to synapse (4); regulation of protein localization to microtubule (2); regulation of protein localization to cilium (2); negative regulation of protein localization (11); positive regulation of protein localization (39); regulation of protein localization to cell periphery (15); regulation of protein localization to centrosome (1); regulation of protein localization to membrane (18); regulation of protein localization to chromatin (3); regulation of protein localization to endosome (4); regulation of protein localization to cell leading edge (1); regulation of protein localization to cell surface (1)
